Organism: Mus musculus
Source: miEAA, GO Annotations indirect mature

microRNAs (2):
- mmu-miR-340-5p
- mmu-miR-9-5p

microRNA set: inositol monophosphate phosphatase activity (GO:0052834)
